# high-density lipoprotein particle remodeling

Organism: Homo sapiens
Source: Harmonizome dataset GO Biological Process Annotations 2015
Set type: biological process

The acquisition, loss or modification of a protein or lipid within a high-density lipoprotein particle, including the hydrolysis of triglyceride by hepatic lipase, with the subsequent loss of free fatty acid, and the transfer of cholesterol esters from LDL to a triglyceride-rich lipoprotein particle by cholesteryl ester transfer protein (CETP), with the simultaneous transfer of triglyceride to LDL. (Gene Ontology, GO_0034375)

Genes (14):
ABCA5, ABCG1, APOA1, APOA2, APOC1, APOC3, APOE, APOM, CETP, LCAT, LIPC, LIPG, PLTP, SCARB1

Link: http://amigo.geneontology.org/amigo/term/GO:0034375
